# Sucrase-Isomaltase Deficiency

Organism: Homo sapiens
Source: PathWhiz, Enrichment Map gene sets

Genes (16):
AGL, AMY1C, GBE1, GCK, GPI, GUSB, GYS2, HK2, MGAM, PGM1, PGM2L1, PYGL, SI, UGDH, UGP2, UGT2B11

Identifier: PW000533
